Organism: Mus musculus
Source: miEAA, NPInter mature

microRNAs (3):
mmu-miR-135a-5p, mmu-miR-3085-3p, mmu-miR-3064-5p

microRNA set: Iffo1
